Organism: Rattus norvegicus
Source: Rat Genome Database Pathway Ontology annotations
Evidence codes: ISO sequence orthology

Genes annotated directly (3):
- Abcb1a (ATP binding cassette subfamily B member 1A): ISO from SMPDB
- Abcg2 (ATP binding cassette subfamily G member 2): ISO from SMPDB
- Egfr (epidermal growth factor receptor): ISO from SMPDB

Pathway: erlotinib pharmacodynamics pathway
The pathway of erlotinib-target interaction and of the biochemical or physiological responses to drug. Erlotinib is the second (after gefitinib) selective inhibitor of EGFR whose mutations within the tyrosine kinase domain have been associated with hyperactive epidermal growth factor signaling in non-small cell lung cancers. Genetic variations can cause differences in the response of the organism to the drug.
Identifier: PW:0000874
Parent terms: is a erlotinib drug pathway
